Multiple Sclerosis Relapse
Homo sapiens, Harmonizome dataset DisGeNET Gene-Disease Associations

Link: https://www.disgenet.org/browser/0/1/0/C0856120
Set type: disease
Association: gene-disease associations curated from genetic association studies
Measurement: genetic association by data aggregation from genome-wide association and other genetic association studies

Genes (18):
BID, CCR7, CD19, CD52, CNR1, FAS, IFNB1, IL2, MMP9, MOG, NFE2L2, PAEP, POMC, S1PR1, S1PR5, SLC1A2, TSHR, TSPAN33
